# negative regulation of glucose catabolic process to lactate via pyruvate

Organism: Rattus norvegicus
Source: Gene Ontology annotations
Aspect: biological process
Evidence codes: ISO sequence orthology

Any process that stops, prevents or reduces the frequency, rate or extent of glucose catabolic process to lactate via pyruvate.

Genes annotated directly (2):
- Tigar (TP53 induced glycolysis regulatory phosphatase): acts upstream of or within, ISO
- Tp53 (tumor protein p53): acts upstream of or within, ISO

Identifier: GO:1904024
Synonyms: down regulation of glucose catabolic process to lactate via pyruvate; down regulation of glucose fermentation to lactate via pyruvate; down regulation of homofermentation; down regulation of homofermentative lactate fermentation; down regulation of homofermentative pathway; down regulation of homolactate fermentation
Parent terms: is a negative regulation of catabolic process; is a negative regulation of small molecule metabolic process; is a negative regulation of fermentation; is a regulation of glucose catabolic process to lactate via pyruvate
Regulates: negatively regulates pyruvate fermentation to lactate
